PC(20:4(8Z,11Z,14Z,17Z)/20:3(8Z,11Z,14Z))
Homo sapiens, Harmonizome dataset HMDB Metabolites of Enzymes

Link: http://www.hmdb.ca/metabolites/HMDB08475
Set type: metabolite
Association: protein-metabolite associations by manual literature curation
Measurement: association by literature curation

Genes (77):
- PLD1 (phospholipase D1)
- ATP11A (ATPase phospholipid transporting 11A)
- LYPLA1 (lysophospholipase 1)
- PLCD3 (phospholipase C delta 3)
- PCYT1B (phosphate cytidylyltransferase 1B, choline)
- LRAT (lecithin retinol acyltransferase)
- PTDSS1 (phosphatidylserine synthase 1)
- CHKA (choline kinase alpha)
- PLA2G6 (phospholipase A2 group VI)
- ATP11B (ATPase phospholipid transporting 11B (putative))
- CEPT1 (choline/ethanolamine phosphotransferase 1)
- PEBP1 (phosphatidylethanolamine binding protein 1)
- PLB1 (phospholipase B1)
- PLA2G4E (phospholipase A2 group IVE)
- APOA5 (apolipoprotein A5)
- CHPT1 (choline phosphotransferase 1)
- LPCAT3 (lysophosphatidylcholine acyltransferase 3)
- PITPNM1 (phosphatidylinositol transfer protein membrane associated 1)
- PLD2 (phospholipase D2)
- PLA2G4F (phospholipase A2 group IVF)
- LCAT (lecithin-cholesterol acyltransferase)
- PLA2G1B (phospholipase A2 group IB)
- PEBP4 (phosphatidylethanolamine binding protein 4)
- CLC (Charcot-Leyden crystal galectin)
- PITPNA (phosphatidylinositol transfer protein alpha)
- PITPNB (phosphatidylinositol transfer protein beta)
- ATP10A (ATPase phospholipid transporting 10A (putative))
- SGMS1 (sphingomyelin synthase 1)
- PLA2G2D (phospholipase A2 group IID)
- PLA2G15 (phospholipase A2 group XV)
- BDH1 (3-hydroxybutyrate dehydrogenase 1)
- ATP8B3 (ATPase phospholipid transporting 8B3)
- PLA2G4D (phospholipase A2 group IVD)
- PEMT (phosphatidylethanolamine N-methyltransferase)
- PLSCR4 (phospholipid scramblase 4)
- PLA2G10 (phospholipase A2 group X)
- PLTP (phospholipid transfer protein)
- ARFGAP1 (ARF GTPase activating protein 1)
- PLSCR5 (phospholipid scramblase family member 5)
- PLA2G4C (phospholipase A2 group IVC)
- PLA2G2A (phospholipase A2 group IIA)
- PLA2G2F (phospholipase A2 group IIF)
- PLA2G2E (phospholipase A2 group IIE)
- SGMS2 (sphingomyelin synthase 2)
- PLD6 (phospholipase D family member 6)
- PLA2G12A (phospholipase A2 group XIIA)
- PLA2G12B (phospholipase A2 group XIIB)
- PLD3 (phospholipase D family member 3)
- ATP10B (ATPase phospholipid transporting 10B (putative))
- PCYT1A (phosphate cytidylyltransferase 1A, choline)
- PCTP (phosphatidylcholine transfer protein)
- LYPLA2 (lysophospholipase 2)
- PLD4 (phospholipase D family member 4)
- ATP10D (ATPase phospholipid transporting 10D (putative))
- ATP11C (ATPase phospholipid transporting 11C (ATP11C blood group))
- PLSCR1 (phospholipid scramblase 1)
- PLSCR2 (phospholipid scramblase 2)
- SCGB1A1 (secretoglobin family 1A member 1)
- ATP8B2 (ATPase phospholipid transporting 8B2)
- PLA2G4A (phospholipase A2 group IVA)
- LPCAT2 (lysophosphatidylcholine acyltransferase 2)
- LPCAT1 (lysophosphatidylcholine acyltransferase 1)
- PNPLA6 (patatin like domain 6, lysophospholipase)
- PITPNM2 (phosphatidylinositol transfer protein membrane associated 2)
- ATP8B1 (ATPase phospholipid transporting 8B1)
- ATP9A (ATPase phospholipid transporting 9A)
- PLSCR3 (phospholipid scramblase 3)
- PLA2G3 (phospholipase A2 group III)
- PITPNM3 (PITPNM family member 3)
- ATP8A1 (ATPase phospholipid transporting 8A1)
- MOGAT2 (monoacylglycerol O-acyltransferase 2)
- PLA2G4B (phospholipase A2 group IVB)
- ATP8A2 (ATPase phospholipid transporting 8A2)
- ATP8B4 (ATPase phospholipid transporting 8B4 (putative))
- PLA2G2C (phospholipase A2 group IIC)
- ABCB4 (ATP binding cassette subfamily B member 4)
- PLA2G5 (phospholipase A2 group V)
